Chromosome 9p trisomy
Homo sapiens, Enrichr library Rare Diseases AutoRIF ARCHS4 Predictions

Set type: genes associated with a disease
Resource: https://amp.pharm.mssm.edu/geneshot/

Genes (200):
DDX17, KDM4A, NRROS, UPF1, CCAR2, DDX42, XAF1, IQGAP2, MYBL2, BIRC6, PCNX1, PARP1, HNRNPL, CAD, LYN, ACIN1, MYB, CNOT1, NUP210, ZNF592, SPG11, UBR4, MYBBP1A, XAB2, POLE,
DDX11, TEP1, SMARCD1, GPBP1L1, TRAPPC10, PPP6R1, UTRN, PARP4, GATAD2A, LARP1, DOCK2, PRRC2A, LNPEP, USP24, ZBTB12, DNM2, HNRNPM, LYL1, ANAPC1, ZNRF2, SF3A2, PFAS, TRRAP, NCKAP1L, SETD1A,
PTBP1, MX2, KIF11, KIFC1, LRBA, MCM2, SP1, SREBF2, DOCK11, TCF3, GCN1, ADAR, SRRM2, CNOT3, CPSF7, NUP98, PIK3R6, STAT5B, PRMT2IP, USP7, SNRPA, SORL1, HERC1, WDFY4, OAS2,
CTDP1, AKAP13, MACROH2A1, KDM2B, CLASRP, CEP192, RNF213, SFPQ, B4GALNT2, HNRNPU, RP11-488L18.4, PARP14, RALY, HNRNPD, CCDC71, HCFC1, KHSRP, TCF20, HNRNPA0, RP11-22B23.1, DAPK1, GTF2I, TICRR, ATP2A3, GNA15,
ABCC1, MYCBP2, ARHGEF2, MDN1, E2F1, NR2C2, EIF4G1, BTK, JARID2, RERE, TMEM131, REXO1, NIN, CABIN1, ITPR2, BTAF1, RBM14, PRPF8, HUWE1, NUP153, GAK, AKAP8L, TACC3, PPP4R3A, MRTFA,
ZFAT, TRIM28, ATXN2L, SPN, CDK6, OGT, APOL6, LMNB1, SMG7, POLD1, NOP9, CMTR1, SMG5, RNF169, TOPBP1, SRCAP, RIC1, RCC2, SMG1, FBXL19, TRANK1, ALYREF, RREB1, SART1, RANBP2,
SF1, KIF22, CARM1, AFF1, ZNF646, CUL3, CBX2, STRN4, KDM2A, HNRNPUL1, YBX3, DIDO1, SYK, MED13L, SRRT, FUS, PDE7A, ILF3, EP300, PBX2, MCM5, UBTF, KDM5C, PHRF1, HNRNPA3,
DHX37, U2AF2, KDM3B, SCAF4, HTT, DCAF15, ERAP1, PPAN, CHERP, P2RX1, DDX54, RBM15, TBC1D1, RPTOR, POLR2A, TTC7A, TLN1, HNRNPAB, RAVER1, INCENP, VWA8, PCNT, NSD1, TMPO, GSPT1
